# regulation of body fluid levels (GO:0050878)

Organism: Mus musculus
Source: miEAA, GO Annotations indirect mature

microRNAs (31):
- mmu-miR-495-3p
- mmu-miR-3065-5p
- mmu-miR-882
- mmu-miR-466e-5p
- mmu-miR-466a-5p
- mmu-miR-26a-5p
- mmu-miR-466k
- mmu-miR-19b-3p
- mmu-miR-1187
- mmu-miR-125b-5p
- mmu-miR-301b-3p
- mmu-miR-204-5p
- mmu-miR-362-3p
- mmu-miR-669d-5p
- mmu-miR-466d-5p
- mmu-miR-324-3p
- mmu-miR-1192
- mmu-miR-511-3p
- mmu-miR-466i-5p
- mmu-miR-17-5p
- mmu-miR-297a-5p
- mmu-miR-297c-5p
- mmu-miR-185-5p
- mmu-miR-1198-5p
- mmu-miR-466p-5p
- mmu-miR-466i-3p
- mmu-miR-3473a
- mmu-miR-297b-5p
- mmu-miR-329-3p
- mmu-miR-466l-5p
- mmu-miR-15a-5p
